pneumothorax
Rattus norvegicus, Rat Genome Database disease ontology annotations

A pleural disease that is characterized as an abnormal collection of air in the pleural space between the lung and the chest wall.

Identifier: DOID:1673
Synonyms: pressure pneumothorax; spontaneous pneumothorax; tension pneumothorax
Parent terms: is a pleural disease
Child terms with annotated genes: primary spontaneous pneumothorax (1)
Evidence codes: ISO sequence orthology

Genes annotated directly (18):
- Col3a1 (collagen type III alpha 1 chain): ISO from ClinVar PMID:25741868
- Tbck (TBC1 domain containing kinase): ISO from ClinVar PMID:16199547
- Idua (alpha-L-iduronidase): ISO from ClinVar PMID:11735025
- Trpv4 (transient receptor potential cation channel, subfamily V, member 4): ISO from ClinVar PMID:15152081
- Msh2 (mutS homolog 2): ISO from ClinVar PMID:25741868
- Col2a1 (collagen type II alpha 1 chain): ISO from ClinVar PMID:15895462
- Acta1 (actin, alpha 1, skeletal muscle): ISO from ClinVar PMID:25741868
- Dnah11 (dynein, axonemal, heavy chain 11): ISO from ClinVar PMID:25741868
- Flcn (folliculin): ISO from CTD PMID:12204536; ISO from ClinVar PMID:12204536
- Fbn1 (fibrillin 1): ISO from ClinVar PMID:25741868
- Dnmt3a (DNA methyltransferase 3 alpha): ISO from ClinVar PMID:25741868
- Hmox1 (heme oxygenase 1): ISO PMID:20526373
- Col5a1 (collagen type V alpha 1 chain): ISO from ClinVar PMID:25741868
- Il2rg (interleukin 2 receptor subunit gamma): ISO from ClinVar PMID:10794431
- Tubb5 (tubulin, beta 5 class I): ISO from ClinVar
- Col6a3 (collagen type VI alpha 3 chain): ISO from ClinVar PMID:20301676
- Tbx15 (T-box transcription factor 15): ISO from ClinVar PMID:25741868
- Abca3 (ATP binding cassette subfamily A member 3): ISO from ClinVar PMID:20656946
